# PMC6379364-41598 2018 37489 MOESM2 ESM.xlsx-Sheet2 DESeq MSC Vs fibroblast-DESeq MSC Vs Fibroblast MSC

Organism: Homo sapiens
Source: Enrichr library Rummagene transcription factors
Set type: gene sets mined from supplementary tables of open-access papers
Resource: https://rummagene.com/

Genes (438):
NAA38, ALPL, FOXC2, ITPKB, MLST8, CYTL1, SIPA1, VPS37D, DUSP8, BBLN, ST6GALNAC4, ROMO1, NINJ1, ASPSCR1, FAM174C, MRPS34, JOSD2, SERINC2, MGAT2, ANP32D, CMKLR1, MICALL2, OGFR, NAT14, APRT,
FBXW5, H1-10, DPM3, MZT2B, DDX3Y, ZNHIT2, MAP1LC3A, UCHL1, JUNB, PSMB10, ZNF219, THNSL2, CLDN1, SHF, LRRC56, RNF208, MDK, ZNF524, TMUB1, HES6, COL18A1, LMTK3, AQP3, NHERF2, PKNOX2,
FCGRT, TNFRSF14, NME2P1, P2RX6, CHCHD10, TMEM121, MT2A, CHCHD5, CTXN1, NDUFS7, TOMM5, CA11, ZNF771, PCSK4, KRTAP2-3, IER5L, BAD, CFHR3, MLC1, CHPF, SIGIRR, VPS9D1, PITX1, TGM2, SUGCT,
GSTM4, SCAND1, NME1-NME2, CCDC85B, ADAT3, MARCHF9, FTH1, TSPO, CTU1, ETNK2, PLXDC2, GNG10, CCDC124, FAIM2, DBNDD1, TGFBR3L, KRTAP2-2, EIF1AY, SCARF2, EVA1B, ZNF653, FOXF1, SIX2, ARL2, GET4,
PDGFRL, NES, PDLIM4, CCDC106, MMP11, WSCD1, TMEM108, PNPLA2, FKBP2, COX5B, HAGHL, GTPBP6, DEPP1, ISOC2, RASL11A, RPL28, REEP2, BARX1, POLR2I, SARDH, TMEM88, LGALS3BP, PPDPF, DLX5, ANO1,
ISYNA1, ZNF579, FBLL1, FAM162B, LIF, RASSF7, TRIM47, LTBP4, TNFRSF18, GSDMD, NTNG2, ZNF428, NHLRC4, TPPP3, EIF1AX, GALK1, UBALD1, ANKRD9, SLC14A1, LRP5, EMILIN1, BCAM, GSC, CEACAM19, TRIR,
CSNK2B, SIX5, ANTKMT, REX1BD, SYNGR2, PLA2G5, CAND2, PRR22, SH2B2, PSMB9, SPATA2L, PDF, HCFC1R1, PDLIM7, CITED4, HSPB1, ARMC12, CSDC2, EMC6, GYPC, EGFL7, CCNO, ZNF205, PPP1R16A, NOP53,
ETV2, KRTAP2-4, PEX11G, SOCS1, TEKT3, LAMP5, ANKRD65, CBARP, AJM1, RAC3, CCDC88B, GPSM1, PRR36, VEGFB, TMEM132A, TRIOBP, MCRIP1, ZNF414, TXNDC5, MRPS12, FBXO2, APBA2, BOK, F12, EPHB6,
MIB2, PACSIN3, SMO, SAMD14, RHOD, CCRL2, SYNGR3, CCL2, SELENOH, NT5C, ADRM1, LDHD, CAMK2N2, SPATC1L, RBP1, MARCKSL1, BCKDHA, ZNF444, EIF4EBP3, PHOSPHO1, SYCE1L, TUBA4A, FAM89B, ZNF688, ARVCF,
ETFB, CHADL, ALDH3A1, DNALI1, RGS3, NPDC1, CNN1, USP9Y, SLC25A10, ARID5A, LIMD2, RFNG, GLIS1, RHOF, PCSK1N, MZT2A, UBXN6, DPP7, SLC39A4, SULT2B1, SF3A2, SIRT6, BOD1L2, FLYWCH2, RAB24,
ATP6V0E2, PHLDA2, ZNF668, GPX1, TP53I13, IFITM2, MRPL12, CTSD, PTMS, ENDOG, PTGER1, LSP1, ABHD8, ZNF853, ATP6V1F, THAP7, CD79A, FAAP20, PARP10, SMIM1, ARHGAP22, MSX1, PROB1, RASIP1, MVD,
JUND, ZFPM1, RCN3, CD82, TBC1D10A, MTFP1, DDT, ADGRB2, MT1X, IFITM3, BCL3, EPN1, LRFN1, PDHA2, PRAF2, GPX3, TRAPPC5, SRGN, HAAO, KIFC2, VAX2, PWWP2B, CDC42EP1, COPE, PDE6G,
RPLP1, CEBPD, BMP4, CYP27A1, ZDHHC24, TM7SF2, TMTC1, EFNA1, MRPS24, PAFAH1B3, CDKN2A, NDUFB7, IGF2, CKM, MSX2, NUDT22, PRR7, VWA1, MEST, RAB11B, ASPHD1, UBE2S, FAM171A2, PIDD1, NUBP2,
LHX8, CCNJL, MRPL41, GDF5, EPHB2, GPX4, ALDH16A1, LBX2, KRTAP2-1, RAB43, PRRT3, SHARPIN, C1QTNF1, MPST, SEZ6L2, SLC12A5, RPS4X, GGN, CLEC11A, NME3, CPTP, SCN4B, POMC, DRD4, TRAPPC6A,
PALM, F2RL2, FOXO6, AKT1S1, UBTD1, ITGB4, TFPT, RAMP1, KDM5D, VWCE, YDJC, RELB, HS3ST1, TWF2, IGFBP4, IRF7, SDK1, PPP1R35, RRAD, RAB4B, ZNF628, TTC12, RAB5IF, NME2, FDXR,
THY1, IGFBP2, CD74, DOHH, SLC33A2, TFEB, MISP3, CTTNBP2, HCAR1, PHPT1, BATF2, SRXN1, SYT12, NDUFA3, YIPF2, ARHGAP4, ZNF865, GMPR, ATP5MF, TOR4A, UCN2, CEND1, SELENBP1, PSD, SFRP4,
EEF1D, TSR3, DNAJC4, RPUSD1, BOD1, SERPINF1, SHROOM2, BBC3, MYL11, ZNF580, POLD4, TMEM132D, FBXO44, STUB1, TMEM53, PPP1R14B, FAM241B, ZNF787, SH3BP1, STAP2, NPW, CCDC107, MPG, TBX2, CDC42EP5,
DDTL, ECHDC3, CFHR4, POLR2L, CLSTN2, SHFL, MRPL4, KISS1, DNPH1, PCOLCE, NRG2, TSTD1, RASGRF2

Study: PMC6379364
